SLC30A1
Homo sapiens, miEAA, NPInter mature

microRNAs (16):
hsa-miR-145-3p hsa-miR-4770 hsa-miR-3180-3p hsa-miR-6088 hsa-miR-802 hsa-miR-206 hsa-miR-613 hsa-miR-628-3p hsa-miR-590-3p hsa-miR-194-5p hsa-miR-615-3p hsa-miR-770-5p hsa-miR-193b-3p hsa-miR-1-3p hsa-miR-143-3p hsa-miR-545-3p
